Organism: Drosophila melanogaster
Source: Alliance of Genome Resources disease annotations
Evidence codes: IEA electronic annotation

Associated genes (1):
- dnd (dead end): implicated via orthology, IEA based on Arl3 (Mmu)

Disease: retinitis pigmentosa 2
A retinitis pigmentosa that has material basis in mutation in the RP2 gene on chromosome Xp11.3.
Identifier: DOID:0110415
Synonyms: RP2; RP2-RELATED CONDITION; RP2-RELATED DISORDERS
Parent terms: is a X-linked monogenic disease; is a retinitis pigmentosa
